Compounds and their targets, Probes & Drugs
Organism: Homo sapiens
Each line gives the genes, then the name.

ITGAV (biochemical pActivity 6.87); ITGB3 (biochemical pActivity 6.87) -> E[c(RGDyK)]2-PTX conjugate
ITGAV (biochemical pActivity 6.88); ITGB3 (biochemical pActivity 6.88) -> Cypate-[(RGD)3-NH2]2
ITGAV (biochemical pActivity 6.98); ITGB3 (biochemical pActivity 6.98) -> Cypate-[(RGD)2-NH2]2
ITGAV (biochemical pActivity 7.1); ITGB3 (biochemical pActivity 7.1) -> Cypate-[(RGD)4-NH2]2
ITGAV (biochemical pActivity 7.1); ITGB5 (biochemical pActivity 7.1); ITGB3 (biochemical pActivity 8.36) -> Cyclo-[-Arg-Gly-Asp-Amp21-]
ITGAV (biochemical pActivity 7.12); ITGB3 (biochemical pActivity 7.12); ITGB5 (biochemical pActivity 6.81) -> Cyclo-[-Arg-Gly-Asp-Amp28-]
ITGAV (biochemical pActivity 7.19); ITGB3 (biochemical pActivity 7.19) -> Cyclo[RGDfK(cypate)]
ITGAV (biochemical pActivity 7.44); ITGB3 (biochemical pActivity 7.44); ITGB5 (biochemical pActivity 8.47) -> C[RGDf-(S)-alpha-TfmV]
ITGAV (biochemical pActivity 7.44); ITGB5 (biochemical pActivity 7.44); ITGB3 (biochemical pActivity 8.55) -> Cyclo-[-Arg-Gly-Asp-Amp24-]
ITGAV (biochemical pActivity 7.45); ITGB3 (biochemical pActivity 7.45) -> C[RGDf-(S)-alpha-TfmF]
ITGAV (biochemical pActivity 7.54); ITGB3 (biochemical pActivity 7.54) -> Cyclo(RGDfV) (control)
ITGAV (biochemical pActivity 7.59); ITGB3 (biochemical pActivity 7.59) -> Cypate-[(RGD)4-NH2]1
ITGAV (biochemical pActivity 7.64; cellular pActivity 4.89); ITGB5 (biochemical pActivity 7.64; cellular pActivity 4.89); ITGB3 (biochemical pActivity 8.22) -> PD084834
ITGAV (biochemical pActivity 7.7); ITGB3 (biochemical pActivity 7.7) -> AcDRGDS
ITGAV (biochemical pActivity 7.7); ITGB3 (biochemical pActivity 7.7); ITGB5 (biochemical pActivity 7.7) -> C(RGDfMeF)
ITGAV (biochemical pActivity 7.84); ITGB3 (biochemical pActivity 7.84); ITGA5 (biochemical pActivity 7.68) -> C[RGDf-(3R)-Carboxymorpholine]
ITGAV (biochemical pActivity 7.88); ITGB8 (biochemical pActivity 7.88); ITGB6 (biochemical pActivity 8.08) -> NESVATEGRAST
ITGAV (biochemical pActivity 7.93); ITGB3 (biochemical pActivity 7.93); ITGB5 (biochemical pActivity 7.22; cellular pActivity 5.17) -> PD080686
ITGAV (biochemical pActivity 7.99); ITGB3 (biochemical pActivity 7.99) -> BG-P400-TAT
ITGAV (biochemical pActivity 7.99); ITGB3 (biochemical pActivity 7.99); ITGB5 (biochemical pActivity 7.8) -> C(RGDfF)
ITGAV (biochemical pActivity 8.11); ITGB5 (biochemical pActivity 8.11); ITGB3 (biochemical pActivity 7.73) -> C[RGDf-(S)-N-Me-alpha-TfmF]
ITGAV (biochemical pActivity 8.15); ITGB3 (biochemical pActivity 8.15); ITGB5 (biochemical pActivity 7.64) -> Cyclo-[-Arg-Gly-Asp-Amp25-]
ITGAV (biochemical pActivity 8.2); ITGB3 (biochemical pActivity 8.2) -> Cyclo(RGDfC)
ITGAV (biochemical pActivity 8.25); ITGB3 (biochemical pActivity 8.25); ITGB5 (biochemical pActivity 7.03) -> Cyclo-[-Arg-Gly-Asp-Amp23-]
ITGAV (biochemical pActivity 8.29); ITGB3 (biochemical pActivity 8.29); ITGB5 (biochemical pActivity 7.06) -> Cyclo-[-Arg-Gly-Asp-Amp22-]
ITGAV (biochemical pActivity 8.3); ITGB3 (biochemical pActivity 9.0); ITGA2B (biochemical pActivity 6.49) -> PD084633
ITGAV (biochemical pActivity 8.54; cellular pActivity 5.85); ITGB3 (biochemical pActivity 8.54; cellular pActivity 5.85) -> Cyclo(RGDyK)
ITGAV (biochemical pActivity 8.69); ITGB5 (biochemical pActivity 8.69); ITGB3 (biochemical pActivity 8.64; cellular pActivity 6.3) -> PD081697
ITGAV (biochemical pActivity 8.7); ITGB3 (biochemical pActivity 8.7); ITGA2B (biochemical pActivity 6.78) -> PD080807
ITGAV (biochemical pActivity 8.95); ITGB5 (biochemical pActivity 8.95); ITGB3 (biochemical pActivity 9.59) -> C-[-Arg-Gly-Asp-Acpca32-]
ITGAV (biochemical pActivity 8.96); ITGB3 (biochemical pActivity 8.96); ITGB5 (biochemical pActivity 7.66) -> PD085170
ITGAV (biochemical pActivity 9.0); ITGB5 (biochemical pActivity 9.0); ITGB3 (biochemical pActivity 8.55) -> ST-1646
ITGAV (biochemical pActivity 9.0); ITGB5 (biochemical pActivity 9.0); ITGB3 (biochemical pActivity 8.89; cellular pActivity 7.24) -> PD013054
ITGAV (biochemical pActivity 9.05); ITGB3 (biochemical pActivity 9.05); ITGB5 (biochemical pActivity 7.12) -> PD084558
ITGAV (biochemical pActivity 9.12); ITGB5 (biochemical pActivity 9.12); ITGB3 (biochemical pActivity 8.32; cellular pActivity 6.53) -> PD085403
ITGAV (biochemical pActivity 9.14); ITGB5 (biochemical pActivity 9.14); ITGB3 (biochemical pActivity 8.3; cellular pActivity 6.14) -> PD082556
ITGAV (biochemical pActivity 9.96); ITGB3 (biochemical pActivity 9.96) -> PD128537
ITGAV (cellular pActivity 5.64); ITGB5 (cellular pActivity 5.64); ITGB3 (biochemical pActivity 7.6; cellular pActivity 7.6) -> Ac-Asp-Arg-Leu-Asp-Ser-OH
ITGB3 (substrate); SLC11A2 (substrate) -> Ferric maltol
ITK (biochemical pActivity 6.3) -> PD195211
